# Potassium Measurement

Organism: Homo sapiens
Source: Harmonizome dataset DisGeNET Gene-Phenotype Associations
Set type: phenotype
Association: gene-phenotype associations curated from genetic association studies
Measurement: genetic association by data aggregation from genome-wide association and other genetic association studies

Genes (15):
- TBX2 (T-box transcription factor 2)
- LSP1 (lymphocyte specific protein 1)
- CHCHD3 (coiled-coil-helix-coiled-coil-helix domain containing 3)
- WNT2B (Wnt family member 2B)
- TFCP2L1 (transcription factor CP2 like 1)
- NUP93 (nucleoporin 93)
- CLASP1 (cytoplasmic linker associated protein 1)
- PPP3R1 (protein phosphatase 3 regulatory subunit B, alpha)
- EML6 (EMAP like 6)
- WDR72 (WD repeat domain 72)
- FKBP8 (FKBP prolyl isomerase 8)
- PCDH9 (protocadherin 9)
- AHR (aryl hydrocarbon receptor)
- KCNK3 (potassium two pore domain channel subfamily K member 3)
- PPARG (peroxisome proliferator activated receptor gamma)

Link: https://www.disgenet.org/browser/0/1/0/C0202194
